# hemoglobin C disease

Organism: Danio rerio
Source: Alliance of Genome Resources disease annotations
Evidence codes: IEA electronic annotation

A disease characterized by compensated hemolysis with a normal hemoglobin level or a mild to moderate anemia. There may be intermittent abdominal discomfort, splenomegaly, and slight jaundice.

Associated genes (1):
- hbba2 (hemoglobin, beta adult 2): implicated via orthology, IEA based on HBB (Hsa)

Identifier: DOID:2859
Synonyms: Hb-C disease; hemoglobin C; hemoglobin C diseases
Parent terms: is a hemoglobinopathy
